Organism: Drosophila melanogaster
Source: Alliance of Genome Resources disease annotations
Evidence codes: IEA electronic annotation

Associated genes (13):
- CG43366 (uncharacterized protein): marker via orthology, IEA based on SERPINF1 (Hsa)
- CG7560 (uncharacterized protein): implicated via orthology, IEA based on MTHFR (Hsa)
- Drip (drip): marker via orthology, IEA based on Aqp1 (Rno), Aqp4 (Rno)
- Eglp1 (Entomoglyceroporin 1): marker via orthology, IEA based on Aqp4 (Rno)
- Eglp2 (Entomoglyceroporin 2): marker via orthology, IEA based on Aqp1 (Rno), Aqp4 (Rno)
- Eglp3 (Entomoglyceroporin 3): marker via orthology, IEA based on Aqp1 (Rno), Aqp4 (Rno)
- Eglp4 (Entomoglyceroporin 4): marker via orthology, IEA based on Aqp1 (Rno), Aqp4 (Rno)
- Irk3 (Inwardly rectifying potassium channel 3): marker via orthology, IEA based on Kcnj10 (Rno)
- ItgaPS4 (Integrin alphaPS4 subunit): implicated via orthology, IEA based on ITGA2 (Hsa)
- Prip (prip): marker via orthology, IEA based on Aqp1 (Rno)
- scb (scab): implicated via orthology, IEA based on ITGA2 (Hsa)
- Spn28Dc (Serpin 28Dc): marker via orthology, IEA based on SERPINE1 (Hsa)
- Spn85F (Serpin 85F): marker via orthology, IEA based on SERPINF1 (Hsa)

Further genes annotated to more specific terms (15):
- Spn31A (Serpin 31A)
- Spn27A (Serpin 27A)
- Spn88Ea (Serpin 88Ea)
- Spn43Aa (Serpin 43Aa)
- Spn28Da (Serpin 28Da)
- Spn88Eb (Serpin 88Eb)
- Spn53F (Serpin 53F)
- Spn47C (Serpin 47C)
- Spn55B (Serpin 55B)
- Spn38F (Serpin 38F)
- Spn42Dd (Serpin 42Dd)
- Spn28F (Serpin 28F)
- Spn42Dc (Serpin 42Dc)
- Spn28B (Serpin 28B)
- nec (necrotic)

Disease: retinal vein occlusion
Blockage of the RETINAL VEIN. Those at high risk for this condition include patients with HYPERTENSION; DIABETES MELLITUS; ATHEROSCLEROSIS; and other CARDIOVASCULAR DISEASES.
Identifier: DOID:1727
Synonyms: occlusion of retinal vein; retinal vein occlusions; retinal vein thrombosis; RVO; thrombosis of retinal vein
Parent terms: is a retinal vascular occlusion; is a Venous Thrombosis
Child terms with annotated genes: venous tributary occlusion of retina (4); central retinal vein occlusion (15)
